Compounds and their targets, Probes & Drugs
Organism: Homo sapiens
Each line gives the genes, then the name.

ERBB3 (biochemical pActivity 7.75); EGFR (biochemical pActivity 7.84) -> EGFR-IN-122
ERBB3 (biochemical pActivity 8.24); EGFR (biochemical pActivity 6.09) -> PD134470
ERBB3 (biochemical pActivity 8.92); EGFR (biochemical pActivity 6.94) -> PD134472
ERBB3 (inhibitor) -> Elisidepsin
ERBB3 (inhibitor; biochemical pActivity 7.31; cellular pActivity 7.31) -> TX2-121-1
ERBB4 (covalent; biochemical pActivity 7.03; cellular pActivity 7.03); EGFR (covalent; biochemical pActivity 6.07; cellular pActivity 6.54); ERBB2 (covalent) -> PD137128
ERBB4 (covalent; biochemical pActivity 7.03; cellular pActivity 7.03); EGFR (covalent; biochemical pActivity 6.79; cellular pActivity 7.0); ERBB2 (covalent) -> PD137126
ERBB4 (covalent; biochemical pActivity 7.55; cellular pActivity 7.55); ERBB2 (covalent; biochemical pActivity 8.7; cellular pActivity 8.7); EGFR (covalent; biochemical pActivity 8.7; cellular pActivity 8.85) -> PD137269
ERBB4 (covalent; biochemical pActivity 8.0; cellular pActivity 8.0); ERBB2 (covalent; biochemical pActivity 7.42; cellular pActivity 7.42); EGFR (covalent; biochemical pActivity 7.42; cellular pActivity 7.61) -> PD137135
ERBB4 (covalent; biochemical pActivity 8.52; cellular pActivity 8.52); EGFR (covalent; biochemical pActivity 7.68; cellular pActivity 7.44); ERBB2 (covalent; biochemical pActivity 7.35; cellular pActivity 7.35) -> PD137115
ERCC1 (biochemical pActivity 4.62); ERCC4 (biochemical pActivity 4.62) -> PD217070
ERCC1 (biochemical pActivity 5.19); ERCC4 (biochemical pActivity 5.19); FEN1 (biochemical pActivity 5.68) -> PD128389
ERCC1 (biochemical pActivity 5.36; cellular pActivity 4.81); ERCC4 (biochemical pActivity 5.36; cellular pActivity 4.81) -> ERCC1-XPF-IN-2
ERCC1 (cellular pActivity 6.69); ERCC4 (cellular pActivity 6.69) -> ERCC1-XPF-IN-1
ERCC5 (biochemical pActivity 9.26) -> FEN1-IN-5
ERCC5 (biochemical pActivity 9.54); FEN1 (biochemical pActivity 10.96) -> LNT 1
ERCC5 (biochemical pActivity 9.65) -> FEN1-IN-2
ERG (biochemical pActivity 5.5); CYP2C9 (biochemical pActivity 5.33); GPBAR1 (biochemical pActivity 7.05; cellular pActivity 8.52) -> PD128793
ERG11 (antagonist) -> TERCONAZOLE
ERG11 (inhibitor) -> itraconazole
ERG11 (inhibitor) -> LULICONAZOLE
ERG11 (inhibitor) -> Abafungin
ERG11 (inhibitor) -> EBERCONAZOLE
ERG11 (inhibitor) -> VT-1598
ERG11 (modulator) -> Pramiconazole
ERG2 (biochemical pActivity 6.55); SHH (cellular pActivity 6.3) -> JERVINE
ERG2 (biochemical pActivity 7.89); SIGMAR1 (biochemical pActivity 9.0); EBP (biochemical pActivity 8.7) -> RONIPAMIL
ERG7 (biochemical pActivity 9.66); LSS (inhibitor; biochemical pActivity 9.66) -> PMID9003518C3
ERMC' (biochemical pActivity 4.43); ERM (biochemical pActivity 5.52) -> PD095804
ERMC' (biochemical pActivity 5.0); ERM (biochemical pActivity 5.4) -> PD096066
ERN1 (biochemical pActivity 4.69) -> PD243539
ERN1 (biochemical pActivity 5.05); MR1 (covalent) -> PD193523
ERN1 (biochemical pActivity 5.17) -> PD242361
ERN1 (biochemical pActivity 5.42; cellular pActivity 4.52) -> US8614253, 32-5
ERN1 (biochemical pActivity 5.51) -> PD243023
ERN1 (biochemical pActivity 5.51) -> PD243025
ERN1 (biochemical pActivity 5.54) -> PD243149
ERN1 (biochemical pActivity 5.64; cellular pActivity 6.86) -> Kira8 (Hydrochloride)
ERN1 (biochemical pActivity 5.76) -> PD226650
ERN1 (biochemical pActivity 5.88); GAA (biochemical pActivity 5.06) -> PD218072
